Transcription factor: CREB5 (cAMP responsive element binding protein 5)
Species: Homo sapiens
Database: ChEA3 tissue library, muscle
Content: genes co-expressed with the factor in samples of this tissue

Co-expressed genes (300):
KMT2A, JMJD1C, MIDEAS, PLEKHG1, ZBTB21, TET2, NHSL2, ARHGAP26, HIVEP1, BRAF, PRRC2C, CHD1, LATS1, KMT2E, SETD2, LRRTM2, CEP95, NFAT5, NIPBL, TATDN1P1, SREK1, RPL21P123, RFX2, PPP1R15B, RESF1,
ARMCX4, KLF6, DUSP16, ZNF331, USP36, ZNF442, CHORDC1, SON, DMTF1, KLF11, TSC22D2, MYSM1, TSHZ2, ZFYVE16, NCBP3, SIK3, GAS7, POGZ, BPTF, NFATC2, MON2, SIN3A, TCF4, CHD2, DCAF10,
CNTRL, INO80D, ENPP6, ZBTB10, COL6A6, PLAGL1, GARNL3, SMCHD1, NAIP, TENM1, LRCH1, AGO2, IFRD1, NKTR, AC092881.1, DCHS2, MXD1, GALNT16, ATXN7, DGKE, SMG1, SORL1, CNOT6L, KAT6A, ADAMTS9,
PLP1, NCOA1, ATXN2, AC016549.1, TRAF3IP3, NPL, NPIPB5, ELMO1, CYTH4, SYNE1, AGO3, AKNA, SEMA6A, PUM2, KANSL1, SPATA6, RIMKLB, PTPRC, RAD17P2, PIM1, RP11-420A21.1, PI15, LYST, C5AR1, LYVE1,
CBLB, MDM4, DGKH, ANKRD17, NR2C2, TLK1, RP11-157K17.5, ZNF207, SLC11A1, NPIPB4, SPRY1, RBM39, ADAM22, NF1, ATF3, PLCE1, DICER1, QSER1, RPS20P22, SPMIP2, SP1, PDS5B, PHIP, GPR183, CD93,
ITGAX, AEBP2, PTPRE, NOVA1, CLCN5, SLC25A37, CCNT2, NOTCH1, SRGAP3, AP000769.1, TBC1D15, RP11-631M6.3, RP11-182I10.2, ATAD2B, SFMBT2, RFX3, ZNF385D, RUBCNL, DOCK8, FNBP4, NSD3, AC079753.4, NRK, DHX36, VPS13B,
CAPN6, RP11-114M5.1, C9orf72, OGN, ZEB2, PEG10, RSF1, NFIB, C1QTNF3, TTC28, MAPK6P3, OGT, CNTNAP4, SMG1P1, SLA, FOXP1, MARK2P8, MYO1G, LETM2, CSF3R, GPR132, LHFPL5, LUC7L, PRND, PAN3,
CD300E, RP1-168P16.3, SPEN, RP1-21O18.3, SMG1P3, ANKHD1, RP11-351O1.4, IRF1, MTMR7, MKLN1, CHODL, ETV6, ZNF655, ARID5A, LCP2, ARID2, DENND3, CHD7, HMBOX1, CSRNP3, ZNF516, CLK1, PHC3, AMZ2P2, SLC15A2,
SENP7, ALMS1, POU2F1, FNDC1, AC002543.2, RP11-117N2.2, PIAS1, ANGPT2, EP300, RASGEF1B, ITM2A, ALOX5, GATAD1, HYCC2, NR4A2, CD53, ARK2C, FNIP2, DENND4A, SIRPB2, HECTD4, COL27A1, ZFC3H1, RP11-453N18.1, ERN1,
RP11-225N10.3, RPS16P5, FOS, ZNF529, TUT4, LRCH3, PGAP1, KRT39, IL17RD, ANKRD12, EML6, NBPF9, ADGB, CYP4F3, FOSB, SYNRG, RP11-629O1.3, KDM6B, RP11-2H8.4, REPS2, DLG2, ASPN, AC005105.2, ARID1B, PELI1,
IFNK, ZNF292, ZBTB34, SAMSN1, NCF2, RPS15AP16, RP11-330C7.3, RP11-668G10.2, AAK1, IGSF1, REL, ABI2, PDE8A, AL596220.1, CYTIP, RP11-274J7.3, ESYT3, NFIL3, EIF4EP1, SRSF10, LRIG2, FHDC1, ZNF536, SCAI, GPR83,
AK3P5, C2CD5, BDP1, RP11-462B18.1, MYO1F, CD160, ARID4A, RBM25, IL18RAP, KATNBL1, AKAP13, NAA16, FLVCR1, OSM, PLEK, AHI1, ACSM6, BAZ2B, LYN, RNF113B, MPIG6B, HAL, MATN2, MED12L, ZCCHC14
